Organism: Saccharomyces cerevisiae S288C
Source: Saccharomyces Genome Database phenotype annotations

Genes whose perturbation gives this phenotype (35):
- YMR187C (uncharacterized protein): null, systematic mutation set PMID:17176259
- SIT4 (type 2A-related serine/threonine-protein phosphatase SIT4): null, systematic mutation set PMID:17176259
- MUD1 (Mud1p): null, systematic mutation set PMID:17176259
- VTC5 (Vtc5p): null, systematic mutation set PMID:17176259
- VPS30 (beclin 1): null, systematic mutation set PMID:17176259
- ERG2 (C-8 sterol isomerase ERG2): null, systematic mutation set PMID:17176259
- SSK2 (mitogen-activated protein kinase kinase kinase SSK2): null, systematic mutation set PMID:17176259
- YER084W (uncharacterized protein): null, systematic mutation set PMID:17176259
- CBP6 (Cbp6p): null, systematic mutation set PMID:17176259
- DBP7 (putative ATP-dependent RNA helicase): null, systematic mutation set PMID:17176259
- AIM10 (putative proline--tRNA ligase AIM10): null, systematic mutation set PMID:17176259
- ARE2 (sterol acyltransferase): null, systematic mutation set PMID:17176259
- QDR2 (cation transporter): overexpression, classical genetics PMID:23106982
- VPS24 (ESCRT-III subunit protein VPS24): null, systematic mutation set PMID:17176259
- HSL7 (protein arginine N-methyltransferase): null, systematic mutation set PMID:17176259
- BUD5 (Ras family guanine nucleotide exchange factor BUD5): null, systematic mutation set PMID:17176259
- PHO87 (SPX domain-containing inorganic phosphate transporter): null, systematic mutation set PMID:17176259
- SRN2 (ESCRT-I subunit protein SRN2): null, systematic mutation set PMID:17176259
- RBK1 (putative ribokinase): null, systematic mutation set PMID:17176259
- RPP1A (ribosomal protein P1 RPP1A): null, systematic mutation set PMID:17176259
- VPS38 (Vps38p): null, systematic mutation set PMID:17176259
- YCR050C (uncharacterized protein): null, systematic mutation set PMID:17176259
- VPS1 (dynamin-like GTPase VPS1): null, systematic mutation set PMID:17176259
- COX6 (cytochrome c oxidase subunit VI): null, systematic mutation set PMID:17176259
- YDC1 (alkaline dihydroceramidase): null, systematic mutation set PMID:17176259
- STE11 (mitogen-activated protein kinase kinase kinase STE11): null, systematic mutation set PMID:17176259
- SOL1 (Sol1p): null, systematic mutation set PMID:17176259
- RPL31A (60S ribosomal protein eL31 RPL31A): null, systematic mutation set PMID:17176259
- DOA4 (ubiquitin-specific protease DOA4): null, systematic mutation set PMID:17176259
- YPR172W (pyridoxal 5'-phosphate synthase): null, systematic mutation set PMID:17176259
- ADH5 (alcohol dehydrogenase ADH5): null, systematic mutation set PMID:17176259
- VTC4 (Vtc4p): null, systematic mutation set PMID:17176259
- AGP2 (Agp2p): null, systematic mutation set PMID:17176259
- PPG1 (putative serine/threonine-protein kinase PPG1): null, systematic mutation set PMID:17176259
- VPS36 (ESCRT-II subunit protein VPS36): null, systematic mutation set PMID:17176259

Phenotype: resistance to chemicals: increased (nickel(2+))
Parent terms: is a resistance to chemicals: increased
